Gene list: TG(22:2(13Z,16Z)/22:5(4Z,7Z,10Z,13Z,16Z)/20:4(8Z,11Z,14Z,17Z))
Species: Homo sapiens
Database: Harmonizome dataset HMDB Metabolites of Enzymes
Link: http://www.hmdb.ca/metabolites/HMDB54566
Set type: metabolite
Association: protein-metabolite associations by manual literature curation
Measurement: association by literature curation

Genes (34):
SLC27A1, LIPG, APOE, LIPE, APOA1, PNLIPRP2, PNLIPRP1, MGLL, PNLIP, LIPC, MOGAT1, APOA5, APOC3, PNPLA3, DGAT1, LIPF, CPT1B, LIPA, APOA4, CD36, PLB1, MOGAT3, CES1, LPL, CEL,
MOGAT2, MTTP, P4HB, PNPLA4, DGAT2, APOB, CPT2, CETP, CPT1A
